Organism: Homo sapiens
Source: Enrichr
Each entry lists genes associated with a disease.

SLC34A3, CLCN5, ENPP1, SLC34A1, DMP1, FGF23, NHERF1, PHEX (Renal phosphate wasting)
SLC12A3, KCNJ10, SLC12A1, CLCNKB, KCNJ1 (Renal potassium wasting)
EDN1, PTHLH, ACE, NOS3, CYP4A11, REN, AGT, VEGFA (Renal vascular disorder)
GRK2, IGF1, IGF2, IGF2BP3, IGF1R (Resistance to Insulin-Like Growth Factor I)
ALAD, BAG3, HMBS, TPI1, GAA, MEGF10, IGHMBP2, CPOX (Respiratory Paralysis)
ACAD9, TXN2, MTFMT, TSFM, ISCU, SLC25A26, EARS2 (Respiratory complex I deficiency)
HES7, FKRP, SELENON, SLC12A6, FRG1, SLC34A2, STAC3 (Restrictive deficit on pulmonary function testing)
PORCN, GBA1, POFUT1, TERT, TERC, TINF2, KRT14 (Reticular hyperpigmentation)
LMNA, DKC1, KRT5, TINF2, KRT14, ZMPSTE24, NHP2 (Reticular pigmentation pattern)
POGLUT1, KRT5, POFUT1, ADAM10, ADAR (Reticulate acropigmentation of Kitamura)
LMNA, DKC1, KRT5, TINF2, KRT14, ZMPSTE24, NHP2 (Reticulated skin pigmentation)
COL4A1, ABCC6, ENPP1, TREX1, IKBKG, DNM2 (Retinal Hemorrhage)
RB1, SST, VDR, CHEK2, TP53 (Retinal Neoplasms)
EPO, FZD4, CTH, HGF, LRP5, IKBKG, VEGFA (Retinal Neovascularization)
PKD1, ARL13B, FGF19, PKD2L1, OTX2, VSX1, PAX2, TFAP2A (Retinal defect)
RIMS1, RDH5, RHO, PRPH2, PROM1, BEST1, RLBP1 (Retinal flecking)
ARMS2, CFH, ABCA4, PLXNA2, HTRA1 (Retinal pigment epithelium atrophy)
IMPDH1, TST, ROM1, PRPF31, RHO, PRPH2, PRPH (Retinitis Pigmentosa 7)
TST, ROM1, RDH5, RHO, PRPH2, LRAT, RLBP1 (Retinitis punctata albescens (disorder))
RB1, RET, ESD, VHL, RHAG (Retinoblastoma bilateral)
DDI2, CDKL5, PPEF1, PLXNA2, ATP1A3, DMD, ATP1B2, RS1 (Retinoschisis, Juvenile, X-Linked)
CSF3, IL6, IFNA2, OXT, GNRH1 (Retro-Ocular Headache)
MECP2, STXBP1, CDKL5, GABBR2, MEF2C, NTNG1, FOXG1 (Rett Syndrome, Atypical)
POMC, SUFU, PTCH1, TSC2, TSC1, GLI1, CLVS1 (Rhabdomyoma)
COL2A1, FZD4, LOX, BAX, BCL2, TNF, CXCL1, CERS2 (Rhegmatogenous retinal detachment)
TGFB1, ITGA5, AGTR1, HLA-DPB1, CALR, HLA-DRB1, RBM45 (Rheumatic disease of heart valve)
APLNR, HLA-DPB1, NR1H4, ADRB2, BFAR, HLA-DQA1 (Rheumatic mitral stenosis)
KIR2DS2, CD28, CX3CL1, HLA-DRB1, RBM45 (Rheumatoid Vasculitis)
CXCL8, IL5, IL4, HRH1, ALB, IL13, PTGS2 (Rhinitis, Allergic, Perennial)
CFC1B, LEFTY2, GDF1, CXCR3, ACVR2B, CRIPTO, CFC1, MMP21 (Right Atrial Isomerism)
DGCR2, TBX1, CRELD1, DGCR8, DGCR6, ESS2, STRA6 (Right aortic arch with mirror image branching)
NGFR, CAV3, SSUH2, DYSF, CDC42BPA, EGFR (Rippling muscle disease)
MAOA, ANKK1, DRD2, OXT, SLC25A12, GH1, SLC6A4 (Ritual compulsion)
NIPBL, ESCO2, ESCO1, DDX11, RORC, TP53, SMC3 (Roberts-SC phocomelia syndrome)
TBP, RNF170, CAPN3, MFN2, TWNK, FLVCR1, POLG (Romberg's sign positive)
GJC2, RPGRIP1, NPHP4, PLP1, MKS1 (Rotary Nystagmus)
MYH3, TNNT3, TPM2, TNNI2, NALCN (Round ear)
CREBBP, CKAP2L, NOG, EP300, MGAT2, THOC6, ZNF148 (Rounded columella)
ADGRE2, MBTPS2, USP8, KCNQ2, AIP, SAT1 (Ruddy face)
KCNJ6, CREB1, BDNF, MTHFD1L, MTHFR, DRD2, COMT, SLC6A4 (Rumination Disorders)

Collection: DisGeNET
